# gga-miR-12264-3p

Organism: Gallus gallus
Source: miRDB v6.0
Method: targets predicted by MirTarget, scored from 50 to 100; a score above 80 is most likely real

Predicted targets, score 80 to 90 (41):
- ABR (ABR activator of RhoGEF and GTPase)
- ADRA1A (adrenoceptor alpha 1A)
- ARHGAP45 (Rho GTPase activating protein 45)
- BNC2 (basonuclin 2)
- BRF1 (BRF1, RNA polymerase III transcription initiation factor 90 kDa subunit)
- CALCA (calcitonin)
- CPEB2 (cytoplasmic polyadenylation element binding protein 2)
- DUSP14 (dual specificity phosphatase 14)
- DYRK2 (dual specificity tyrosine phosphorylation regulated kinase 2)
- ECHDC2 (enoyl-CoA hydratase domain containing 2)
- EXOC5 (exocyst complex component 5)
- FAM219A (family with sequence similarity 219 member A)
- GFOD1 (glucose-fructose oxidoreductase domain containing 1)
- GLTSCR1L (GLTSCR1 like)
- GUF1 (GUF1 homolog, GTPase)
- KANK3 (KN motif and ankyrin repeat domains 3)
- KCNQ3 (potassium voltage-gated channel subfamily Q member 3)
- KDM6A (lysine demethylase 6A)
- LMX1B (LIM homeobox transcription factor 1 beta)
- LOC421415 (uncharacterized LOC421415)
- LRP12 (LDL receptor related protein 12)
- MAPKAPK5 (mitogen-activated protein kinase-activated protein kinase 5)
- MTFR2 (mitochondrial fission regulator 2)
- MYNN (myoneurin)
- NAGPA (N-acetylglucosamine-1-phosphodiester alpha-N-acetylglucosaminidase)
- ONECUT2 (one cut homeobox 2)
- PDE10A (phosphodiesterase 10A)
- RABEP1 (rabaptin, RAB GTPase binding effector protein 1)
- RBM38 (RNA binding motif protein 38)
- SCIN (scinderin)
- SCN8A (sodium voltage-gated channel alpha subunit 8)
- SGMS1 (sphingomyelin synthase 1)
- SLC44A1 (solute carrier family 44 (choline transporter), member 1)
- SPPL2A (signal peptide peptidase like 2A)
- SYAP1 (synapse associated protein 1)
- TNFRSF14 (tumor necrosis factor receptor superfamily, member 14)
- TRIM29 (tripartite motif containing 29)
- TWF1 (twinfilin actin binding protein 1)
- UBXN2B (UBX domain protein 2B)
- UPF3B (UPF3B regulator of nonsense mediated mRNA decay)
- VCAN (versican)

Predicted targets, score 90 to 100 (21):
TBL1XR1, BNIP2, PDE7A, TTLL9, KLF5, CACNA1D, TMEM132E, RALBP1, CLOCK, LOC422151, CUL4B, TM7SF3, DDC, NETO1, YWHAG, ST3GAL1, LOC422895, GOLM1, SV2B, MYRIP, SPP2

Transcript models since retired from RefSeq, score 80 or more (79):
- XM_003641317
- XM_004935144
- XM_004937195
- XM_004941832
- XM_004949222
- XM_015274672
- XM_015275975
- XM_015277068
- XM_015277069
- XM_015277519
- XM_015277524
- XM_015278173
- XM_015278174
- XM_015278175
- XM_015278176
- XM_015278177
- XM_015278178
- XM_015278179
- XM_015278204
- XM_015278347
- XM_015278348
- XM_015278349
- XM_015279006
- XM_015281985
- XM_015282433
- XM_015283081
- XM_015283795
- XM_015283815
- XM_015283817
- XM_015283846
- XM_015285396
- XM_015286339
- XM_015286340
- XM_015286694
- XM_015287873
- XM_015289127
- XM_015289693
- XM_015289832
- XM_015291426
- XM_015291427
- XM_015292484
- XM_015292975
- XM_015292976
- XM_015292977
- XM_015292978
- XM_015292979
- XM_015292980
- XM_015292981
- XM_015292982
- XM_015292983
- XM_015292984
- XM_015292985
- XM_015292986
- XM_015292988
- XM_015292989
- XM_015292990
- XM_015292991
- XM_015292992
- XM_015292993
- XM_015292994
- XM_015292997
- XM_015292999
- XM_015293000
- XM_015293002
- XM_015293005
- XM_015293049
- XM_015293051
- XM_015293604
- XM_015293605
- XM_015293607
- XM_015294726
- XM_015295836
- XM_015295837
- XM_015296375
- XM_015296456
- XM_015299928
- XM_015299930
- XM_015300258
- XM_015300259
